Organism: Macaca mulatta
Source: Gene Ontology annotations
Aspect: biological process
Evidence codes: IEA electronic annotation

Genes annotated directly (1):
- ZHX2 (zinc fingers and homeoboxes 2): involved in, IEA

GO term: retinal bipolar neuron differentiation
The process in which a relatively unspecialized cell acquires specialized features of a bipolar cell, the last neuron to be generated in the retina.
Identifier: GO:0060040
Parent terms: is a glutamatergic neuron differentiation; part of neural retina development; part of retina morphogenesis in camera-type eye
